GO term: mitochondrial magnesium ion transmembrane transport
Species: Dictyostelium discoideum
Database: Gene Ontology annotations
Description: The process in which a magnesium ion (Mg2+) is transported across a mitochondrial membrane, into or out of the mitochondrion.
Identifier: GO:0045016
Parent terms: is a magnesium ion transmembrane transport
Aspect: biological process
Evidence codes: IBA biological aspect of ancestor

Genes annotated directly (1):
- DDB_G0275813 (hypothetical protein): involved in, IBA
